Organism: Homo sapiens
Source: ChEA3 tissue library, urinary
Content: genes co-expressed with the factor in samples of this tissue

Co-expressed genes (300):
DCAF15, KLF16, REXO1, NDOR1, TMEM201, MAP1S, WIZ, MED26, SCRIB, NELFB, CSNK1G2, CHERP, NCLN, PRR7, RAVER1, STRN4, ZNF668, TCF3, SART1, SBF1, E2F1, ARHGAP39, PPP6R1, ZBTB17, SNAPC4,
SAMD1, QSOX2, ZNF787, DENND4B, SPINDOC, AXIN1, GATAD2A, TRIM28, TBL3, NACC1, ADAT3, FBXL6, POLRMT, LMNB2, ZC3H3, CPSF1, SMPD4, YTHDF1, HSF1, MAP7D1, IRAK1, LSM14B, TSSK6, DOT1L, DPP9,
LLGL1, ANKRD13B, FZR1, XRCC3, CC2D1A, DOLPP1, INTS1, ELK1, DVL1, POLD1, ZNF777, U2AF2, MAP2K2, SH3GL1, RCE1, PRKCSH, ELL, GIT1, MIIP, AP3D1, VARS1, PPRC1, TBC1D25, DDA1, ZNF212,
TELO2, SGTA, SBNO2, RFX1, THOP1, PTBP1, SCAF1, DDX54, MBD3, CBX8, DUS3L, ZNF296, ZNF865, STK11, SF3A2, SUPT5H, DHX34, MEX3D, TRABD, TEDC1, XAB2, MEPCE, ZNF579, TMEM86B, ZNF282,
SHKBP1, NOC4L, SPATA2, CTB-50L17.10, CACTIN, DHX38, HCFC1, RECQL4, RTN4R, ACD, CSK, OTX1, TAF6, DDX39A, LEMD2, CDC37, AP2A1, CDCA4, DLK2, EIF4G1, AGAP3, PCNX3, ENTR1, TRIM11, NUP62,
PSMD3, EDC4, CAMK2N2, MED25, NOC2L, CIC, KLC2, FANCG, TMEM39B, UBALD2, RBM10, RNF126, SYMPK, OGFR, TACC3, MEN1, FBRSL1, CIZ1, AKT1S1, BRME1, ZNF408, UBE2J2, KLHL17, KCTD5, BAG6,
SAPCD2, PRRC2A, SLC75A1, MAP2K7, RALY, KRI1, RGS19, P2RY11, DNAAF5, CCDC85B, CEP131, KHSRP, CANT1, ZNF653, H2AX, TRMT61A, INCENP, FANCE, FRAT1, PRCC, MTSS2, HSPBP1, ARHGDIA, BCL2L12, NUMBL,
OTUD5, INTS5, DOHH, NELFA, POLRMTP1, ZNF646, GTF3C5, KIFC1, ZNF335, PIAS4, DAXX, CBX4, AMH, UPF1, CTU1, GTPBP3, ZNF687, RANGAP1, RELA, ATP13A2, ATG9A, SREBF2, ZC3H18, STARD3, PPAN,
SRRT, TMEM250, ATP13A1, GNL1, TONSL, MLLT1, ARFGAP1, CDC34, B4GALT2, TCFL5, LOC440461, BORCS8-MEF2B, BOP1, BICRA, CCDC22, TTLL12, DDX27, CCHCR1, ATXN7L3, TMEM259, ARMC6, SAC3D1, HGS, GALR2, ASXL1,
ALG3, SIRT6, PELP1, UBQLN4, RPS6KA4, FBXW9, RP11-174O3.1, CHTF18, CDCA5, WRNIP1, PIDD1, SETD1A, ZNF512B, PRRT4, MTA1, NPDC1, CTDP1, NRM, GRK2, ADISSP, RANBP3, WDR5, MAP3K10, DPH2, FLII,
TRMT1, KPTN, SLC7A1, ABHD16B, GGN, TYK2, ZDHHC18, FAM53A, PANK4, TOR2A, BRAT1, MRPL4, TRAF7, KATNB1, ATG2A, NADK, ATP5MF-PTCD1, HES4, TIGD5, BRPF1, ASIC3, PLK1, PHF13, HNRNPUL1, MAFG,
LRRC26, CRTC2, KMT2B, MAST2, LONP1, DNAJC5, EMD, CEP170B, LRWD1, MAPK7, ZC3H4, PLEKHM2, SLC25A22, TRAF2, ADCK5, CCAR2, PRR12, APC2, ATAD3A, ZBTB12, FASTK, ZNF696, GRK6, SEC16A, LRFN3

Transcription factor: GMEB2 (glucocorticoid modulatory element binding protein 2)
